GO term: double-stranded DNA helicase activity
Species: Dictyostelium discoideum
Database: Gene Ontology annotations
Description: Catalysis of the reaction: ATP + H2O = ADP + phosphate, in the presence of double-stranded DNA; drives the unwinding of a DNA helix.
Identifier: GO:0036121
Synonyms: double-stranded DNA-dependent ATP-dependent DNA helicase activity; double-stranded DNA-dependent ATPase activity; dsDNA-dependent ATP-dependent DNA helicase activity; dsDNA-dependent ATPase activity
Parent terms: is a DNA helicase activity
Aspect: molecular function
Evidence codes: ISS sequence or structural similarity

Genes annotated directly (1):
- upf1 (regulator of nonsense transcripts 1): enables, ISS
